Organism: Homo sapiens
Source: miEAA, NPInter mature

microRNAs (14):
hsa-miR-188-3p, hsa-miR-125a-3p, hsa-miR-623, hsa-miR-637, hsa-miR-601, hsa-miR-224-3p, hsa-miR-587, hsa-miR-3145-3p, hsa-miR-29b-2-5p, hsa-miR-541-3p, hsa-miR-578, hsa-miR-362-3p, hsa-miR-342-3p, hsa-miR-34b-3p

microRNA set: FGF14
